Organism: Homo sapiens
Source: Probes & Drugs

Targets (10):
- BLM (BLM RecQ like helicase): biochemical pActivity 4.05
- GRIA1 (glutamate ionotropic receptor AMPA type subunit 1): biochemical pActivity 7.52
- GRIA2 (glutamate ionotropic receptor AMPA type subunit 2): biochemical pActivity 7.52
- GRIA3 (glutamate ionotropic receptor AMPA type subunit 3): biochemical pActivity 7.52
- GRIA4 (glutamate ionotropic receptor AMPA type subunit 4): biochemical pActivity 7.52
- GRIK1 (glutamate ionotropic receptor kainate type subunit 1): biochemical pActivity 4.17
- GRIK2 (glutamate ionotropic receptor kainate type subunit 2): biochemical pActivity 4.17
- GRIK3 (glutamate ionotropic receptor kainate type subunit 3): biochemical pActivity 4.17
- GRIK4 (glutamate ionotropic receptor kainate type subunit 4): biochemical pActivity 4.17
- GRIK5 (glutamate ionotropic receptor kainate type subunit 5): biochemical pActivity 4.17

Compound: (RS)-AMPA
